NATURAL KILLER CELL ENTEROPATHY
Homo sapiens, Rat Genome Database disease ontology annotations

A benign natural killer (NK) cell lymphoproliferative disease with characteristics of minor abdominal symptoms (abdominal pain, diverticulosis, constipation and reflux) due to NK cell-derived lesions in the mucosal layer of the gastrointestinal tract and often mistaken for NK or T-cell lymphoma.

Identifier: DOID:9008350
Synonyms: NK (natural killer) cell enteropathy; NK-cell enteropathy
Parent terms: is a lymphoproliferative syndrome; is a gastrointestinal system disease
Evidence codes: IAGP association of genotype and phenotype

Genes annotated directly (1):
- CHEK2 (checkpoint kinase 2): IAGP from ClinVar PMID:28492532

Genes annotated directly: IAGP from ClinVar (12):
AURKB, AXL, CIC, CUL3, ERBB4, IGF1R, JAK3, PIK3CB, PTPRS, RUNX1T1, SETD5, SMARCB1
